LS513
Homo sapiens, Harmonizome dataset DepMap CRISPR Gene Dependency

Colon Adenocarcinoma cell line (Cancer Dependency Map)

Link: https://depmap.org/portal/cell_line/ACH-000007
Set type: cell line
Association: gene-cell line associations by sensitivity of cell line to gene knockdown
Measurement: relative cell proliferation

Genes (545):
CDX1, MOSPD2, OR5AP2, AGR2, KLHL25, ANKRD10, SPAG7, GATA6, EPHA4, EEF1AKMT1, PPP3R2, CDX2, NOSTRIN, HYCC2, ZNF33B, FKBP3, BLOC1S4, EXD1, SKI, DACH1, ASB7, HES1, SDR39U1, ZMIZ2, SLC22A23,
CST9, GSK3A, DRC8, TUSC3, CYP2C18, IFNA4, MRGPRX1, SATB2, KRTAP19-8, GHRHR, MARCKSL1, TARS3, SMIM2, OR6Q1, SPINK13, SYT2, TNS4, OR5K4, TAS2R3, PKIG, KBTBD2, DCUN1D2, CEP112, PRIMPOL, OR51M1,
OR2T5, ZNF644, TIFAB, SNX5, TMEM202, ZNF710, HNF4A, METRNL, FGF10, UMOD, CENPU, PLS3, OSBPL11, ZNF133, LRTM1, FAM135A, TCTN1, RREB1, OR5H2, FTMT, FBXO28, TPRG1, OR10G4, HSPB7, COQ10B,
PUM3, TRABD, RNF6, RELL1, CCDC158, OTUD7A, NUFIP2, GYPE, OR2M3, DCBLD2, TNFSF4, ACBD7, OR5A1, TEKT1, RABEPK, SMIM1, PCBD1, XPC, OR1C1, ENO3, MALSU1, ATXN2L, DEFB134, SPANXN5, HHAT,
TMEM216, UPF3A, OR8K1, BCL9L, EBAG9, FES, DIAPH1, IL4I1, C1QTNF9, EIF4EBP3, ODF2, SKIL, IQGAP1, RTL8A, OVOL1, C5, OTOL1, RAB19, SCARA3, NKX6-3, DEFB114, PCDH9, ANOS1, PSAP, OR9Q2,
ENTPD1, CCND2, ZNF367, UBFD1, OR2G6, RNF214, C2orf66, OR6K2, SULT1A1, AUNIP, BMPER, COL19A1, TMPRSS15, PSG5, CTSC, CTH, STEAP3, LOXL2, TAX1BP3, NCOA6, CEP295, CPD, GRHL2, RAG2, SMIM15,
IRF6, CCNJ, CYP26C1, DNTTIP1, MGA, FAM186A, GJA1, NPRL2, PPP2R1B, TTLL12, NR2C2, MDFIC, OR52H1, MAGT1, PIGB, PARK7, LASP1, TCEAL4, AGL, COQ9, EEIG1, TCF7L2, FOXA3, LCN10, EFHD1,
ID2, TCEAL1, PDCD2L, ARL8B, ZNF730, JPH2, NECAP2, RPS6KA1, FER, TMIGD3, KAT14, C8orf33, ZNF575, RAF1, SH3BGRL3, DMBT1, PGBD2, SPINK5, SLC6A6, DBNDD1, TMEM232, RFXANK, MAGEA6, HSD17B11, ORC2,
SESN2, ANXA7, ARF5, LCT, PSME2, DAZAP1, ZNF124, ARMC8, TTC7A, ZUP1, PCDHGA9, C19orf67, RASEF, TM2D3, ELF1, ANKRD30A, OR1A1, ATP4A, FOXA2, POPDC2, H4C5, SLAIN2, SPOCD1, SLC11A2, NUP62CL,
KHNYN, SWI5, OR10P1, GMEB1, PARP1, OR10A5, PCDHAC1, NUPR2, CEBPE, RAPGEFL1, IFNA21, KLF3, RCC2, TPM1, SMAD4, ABCC10, NIBAN2, CYB5R4, AGPAT2, SIGLECL1, SELENOS, OR4K15, VSTM2B, ZNF322, OR6N1,
TAF7L, TBC1D5, KRTAP4-4, ZNF804B, ETS2, PIN1, LRRC2, CTNNB1, FZR1, GRHPR, KRTAP4-9, MDM4, RBM6, PRRC1, SLC2A11, TRAF7, MID1IP1, KCTD9, PSG9, EXOC2, TAF4, PCDHB5, RSPH3, GSTA3, NDUFA5,
ATP10A, TBX19, APEX2, ACADM, DET1, CCDC34, CA10, APCS, NUDCD2, USP17L13, OR10G8, PPM1G, FBN1, STARD3, MORN4, CSPG4, FURIN, ZNF585B, SCAF11, UBE2Z, ATG4D, BORCS7, HNF1B, COP1, DIDO1,
SFRP4, MUCL1, OSBPL9, LILRA5, GXYLT2, TBC1D9B, OR10W1, GRXCR1, XKR8, PRDM7, GABRB1, GLIS2, IPO4, TTC39B, SEPTIN3, LPA, ATP2B1, OR8H1, CYP4A11, FIGLA, NSFL1C, RASA4, CST4, SLC38A4, OR56A1,
CLEC4D, SOX9, CDKN2B, PSG4, PRRC2C, WASF3, TULP2, ZNF658, MYL2, BLM, CACNA1S, RHOH, PLK2, ACTR5, NDUFAF5, FXYD5, TMEM147, KIAA1191, LRCH1, NSMF, TMEM39B, ANKHD1, ATP1B2, PCDHB16, ANO7,
RRBP1, GLP2R, VCF2, TBC1D25, AP3B1, FBXO21, ZFAND5, FNDC10, INSR, H4C1, PPM1D, HTR2A, POFUT1, ADNP, ZNF443, MAGEB3, APMAP, SLC27A3, PRDM15, ZNF622, RNF39, SPACDR, ST3GAL1, SPINK1, CD300LB,
TMEM86B, ZNF648, PROKR1, MTCH2, LEO1, MTHFSD, MYO1B, LSMEM2, TNF, CCR5, SYN3, RAD51B, MTA2, SPG7, TECPR2, TMCO5A, TPGS1, ZNF777, GDE1, DNAI4, ATAD3A, ORAI3, ZYG11B, FBXO7, SCN2A,
TCAF1, ASIC3, IGF1R, VMA21, OR51I1, MPHOSPH8, FNIP1, KLHDC7A, GLB1, NSMAF, NMS, ARMC10, SCT, GIMAP1, PHGDH, OR10G9, FANK1, PSPH, ALCAM, SLC7A1, SAMD4B, SEMA3C, ATRAID, MYT1L, EBPL,
OR10H5, ATP6V1E2, DUSP19, CXCL11, MIEN1, ACACA, DDIT4, IGSF3, HJV, TK2, OR9A2, DGAT2L6, RLBP1, TEDC1, HS1BP3, SLC16A12, FASN, TEX264, HSPA14, OR8B8, TMEM40, UCHL5, ZBTB7B, CEP57, EIF3L,
IRS2, SMAD7, VWC2, ZNF625, CXXC1, PTRH1, PRDM5, GPR137C, NAA80, C17orf107, WNT5B, OR13F1, ENSA, CCDC90B, TCF25, CRISP1, TMEM238, ERAP2, CALCOCO1, DNAL4, ELK1, RTL8C, MSL1, GSTO1, OR4L1,
DHX40, SAP130, TRIM52, LRRC4C, ALG10B, MSGN1, POLE4, ATG9A, HPRT1, NDUFA7, SERPINB13, FKBP9, TSC2, FAAP24, RDH13, DOT1L, MERTK, PMM2, TCFL5, HIKESHI, G3BP2, PDSS2, DLGAP2, GAL3ST4, SLC25A15,
MTR, STARD3NL, PRR22, RNF181, ERCC6L, OR3A1, ADAT1, ERBB2, NPC1L1, IQCF5, KIF2C, OR10T2, ALKBH4, TAGLN3, CR1L, ARHGAP15, CEPT1, NDUFAF2, CNTNAP1, SENP7, TRPV5, TRAPPC14, CITED1, UBL4B, H2BC26,
CXCL2, CCSAP, DHX30, SNAI3, RCAN1, QRICH1, YAP1, CAND2, CYP2W1, PCDHB7, TFAP4, RBM12, COX6A2, FUT3, LCN15, YIPF7, PALB2, ASAP3, OXGR1, DTD1
